Organism: Canis lupus familiaris
Source: Gene Ontology annotations
Aspect: biological process
Evidence codes: IBA biological aspect of ancestor; IEA electronic annotation

Genes annotated directly (4):
- VSIG4 (V-set and immunoglobulin domain containing 4): involved in, IEA
- CD200 (CD200 molecule): involved in, IEA
- BPI (bactericidal permeability increasing protein): involved in, IBA; IEA
- A0A8I3Q0E9: involved in, IEA

Further genes annotated to more specific terms (4):
- CST7 (cystatin F)
- NR1D1 (nuclear receptor subfamily 1 group D member 1)
- SYT11 (synaptotagmin 11)
- TAFA3 (TAFA chemokine like family member 3)

GO term: negative regulation of macrophage activation
Any process that stops, prevents, or reduces the frequency, rate or extent of macrophage activation.
Identifier: GO:0043031
Synonyms: down regulation of macrophage activation; down-regulation of macrophage activation; downregulation of macrophage activation; negative regulation of macrophage polarization
Parent terms: is a negative regulation of leukocyte activation; is a regulation of macrophage activation
Regulates: negatively regulates macrophage activation
Child terms with annotated genes: negative regulation of microglial cell activation (4)
